PMC7721881-41467 2020 20087 MOESM11 ESM.xlsx-Supplementary Data 8B-MODY Genes HNF4A
Homo sapiens, Enrichr library Rummagene transcription factors

Study: PMC7721881
Set type: gene sets mined from supplementary tables of open-access papers
Resource: https://rummagene.com/

Genes (575):
CD81, LAMB2, KMT2D, BLK, GH2, CP, TRMT10A, CTNS, COPA, POLD1, STAT1, STAT3, TNFRSF13C, FAS, LCK, OTULIN, PRF1, CD44, CREB1, PRKAR1A, C1QB, PROK2, NLRP3, GYPE, PCBD1,
BSCL2, ALG14, BMP2, ICOS, INSL3, STXBP1, SLC37A4, MSH3, FGL1, GCSH, C1QA, ELN, FCGR2B, SGCB, GBA1, LBR, CHRNA1, FCGR3B, ACE, SARS2, NT5E, SLC7A9, HRAS, HSD11B1, HNRNPDL,
ITK, RFXANK, ATXN3, APPL1, ENPP1, NOD2, PRSS3, NPHP3, POC1A, SDC3, COL9A1, NEUROG3, PFKM, ATP2A1, AIP, CR1, GNA11, RELB, SLC14A1, CD27, BBS4, CLEC7A, SLC4A1, IFNL2, SLC2A10,
ADD1, CR2, CYP19A1, MC3R, PGM3, DCLRE1C, POLE, AMN, TNFRSF13B, F13A1, DLAT, RAG1, TTC7A, APOE, SIM1, PSEN2, LPIN1, AGTR1, PTF1A, NKX2-5, LPL, ZMPSTE24, SERPINE1, LRBA, FASLG,
DCAF17, NOS2, CTCFL, TGFB2, COX4I2, GCK, IL1B, PTH, RPH3AL, PAX6, TLR5, STAT5B, SCN10A, PROS1, HNF1B, HBA1, KRAS, EDN1, AMT, RBP4, HCRT, TREX1, HLA-DQB1, CFI, RNASEH2A,
DNAJC5B, PTPN11, CAV3, FANCA, ERCC6, CSHL1, MBL2, ITGB3, LAMA3, PTPRC, TG, ANGPTL3, ZAP70, SRP72, LEP, RAG2, CRYAB, GLUD1, RAB31, MASP2, CFB, TULP1, HPR, GYS1, NDN,
CDKN1B, HBD, CSH2, RPS19, GYPC, CCL5, XRCC4, SHANK3, SLC19A3, EDAR, IRF7, CYP2C9, TWNK, GCM2, SMAD4, LIPE, PDX1, HNF1A, MSS51, PNLIP, C1R, RFX6, GAD1, SEMA7A, PON1,
NCF1C, CPT2, CYC1, F2, ABCB4, STK4, SAG, PSTPIP1, MERTK, APOA5, LAT, SAMHD1, NRAS, CD3G, NLRP1, SIX3, ADIPOQ, ANK1, ZFP57, ALPL, HFE, JAG1, CACNB2, TPM3, STIM1,
NEUROD1, MKKS, GATA3, PLIN1, PPARGC1B, PLOD1, PTRH2, BAX, LAMA4, PDCD1, APOA2, UBR1, ALMS1, DMPK, NBAS, SLC16A1, KIF11, PTGIS, AIRE, TSHR, RORC, CHAT, EHMT1, MC4R, RFX5,
PMP22, CD36, CISD2, SNURF, EPO, VPS13B, GPHN, ABCC8, TFG, POP1, CAVIN1, ASIP, SEC61A1, BBS1, MTTP, CYP2C19, ISG15, TMPRSS15, PDE4D, SFTPB, IL17F, PLXNB1, ATXN2, CYP2C18, CYP17A1,
GFPT1, FTCD, ABCG2, COL7A1, BCHE, GYS2, MPZ, TFAP2B, MPO, IL1RN, PBX1, TNFAIP3, CACNA1A, ADAT2, CD3E, DMXL2, CAPN5, AGRP, ABCC9, PCSK1, PRKACA, NR1H4, SLC3A1, LRPPRC, IL21,
FXN, DGAT1, CYP21A2, CD4, LMNB1, SLC29A3, PPARG, ATM, MEF2A, EGR2, IRF8, HP, KCNJ11, PRDM16, TGFB1, CDH1, CARD14, IL2RA, COL4A3, PLCD1, LRP6, TP53, MAP2K1, CST9LP1, CCL2,
GH1, LAMB3, TNFSF11, LAMC1, TBX21, CORO1A, HSD3B1, IGF1R, SLC5A5, B2M, CNTN2, NFKB1, INPPL1, HBA2, TF, C3, SLC2A2, PSMB8, MMP9, TRIP11, WRN, CD19, SNRPE, PAX8, TYK2,
STUB1, FBP1, DSG4, GDNF, IL12B, NRXN1, AVP, CD40, CSH1, CDK5, ERCC8, LPIN2, CAPN10, BMP1, C1QC, ASXL2, IFIH1, ANKRD26, APP, SLC5A2, CCR5, AQP7, PRSS3P2, IL23R, ARL6,
SEMA4A, CD209, SLC27A4, KCNA1, FBN1, PROC, SBDS, CHRNE, GCDH, CD8A, TRIM37, NBN, HNF4A, GATA6, IFNL1, CIDEC, INSR, HOMER2, CR1L, ACP5, ZNF212, PIK3R2, CYP7B1, FOXC2, HSD3B2,
POMC, BLM, RAB7A, SNRPN, SLC26A4, COL2A1, STX1B, ITCH, LAMC2, RAB27A, ELANE, PSEN1, SCNN1G, ITPR2, CTSO, SERPING1, TBC1D4, SNRPB, LDHB, GYPB, SHPK, B9D2, CST9L, MYO5B, VANGL1,
KLF11, ECM1, SPINK1, ADA, GFI1, IRS2, MYD88, MSH6, INSL6, OXCT1, NCF1B, ZBTB20, NCF1, VWF, PCNT, ARMC5, POU1F1, DOCK8, PRSS1, GCKR, SIX5, IGF1, SLC10A2, PAX4, UCP3,
ADRB1, DNAJC3, MAGEL2, SLC6A4, HADH, BANF1, GNAS, TPMT, DSG1, TFAM, OGG1, ANGPTL4, GYPA, SEPSECS, RECQL4, CASP8, TBX1, AQP7B, LEPR, MAPK8IP1, SMARCAL1, GHR, SLC2A1, NR3C1, PRKCD,
TPO, PNPLA2, CTSK, SALL4, IL6, EHHADH, DYSF, MMP2, NFKB2, IL7R, LIPC, OCLN, CCDC28B, MMP1, CUBN, RIT1, AGT, GLDC, PTEN, IFNG, HSPB1, STAR, CRH, ACTA1, CFTR,
NUMA1, FADD, IER3IP1, PMM2, FOXO1, RFXAP, CAV1, VEGFA, HEXB, EPCAM, DYRK1B, PNP, HBB, CPT1C, CFH, LDLR, IGFALS, PRSS2, MOG, CCND1, NR5A1, PIK3CA, ESR1, SELENON, CEP19,
TOR1A, POLR3A, CARD11, ABCA1, MTOR, IRF5, FCGR2A, CD247, IKBKB, FCGR3A, VHL, PPP1R3A, IFNL3, ITPR1, TRAF3IP2, MLYCD, FCGR2C, CDK4, SLC19A2, DNMT1, CEL, PIK3R1, APOA1, AQP7P3, STK11,
EPHX2, IRS1, CIITA, TGFB3, CST9, CLN3, IL10, HLA-DQB2, DCXR, EZH2, IDUA, IL17RA, ECE1, WFS1, HTT, ACO2, GLRX5, KHK, GCGR, HAMP, FGF10, TNFRSF1A, NSMCE2, CNBP, LMNA,
SLN, DSP, BIN1, CASR, CTLA4, CD55, MAN2B1, AGPAT2, EIF2AK3, NR0B2, C1S, GLIS3, ADAMTS13, TAP1, ST3GAL5, CYP21A1P, AKT2, GLI3, PDGFB, PPP1R15B, LRP2, PLCG2, HR, SMARCB1, GLUD2
